Transcription factor: ZSCAN16 (zinc finger and SCAN domain containing 16)
Species: Homo sapiens
Database: ChEA3, ARCHS4 co-expression library
Content: the 300 genes whose expression follows the factor's most closely across public RNA-seq samples

Co-expressed genes (300):
ZRSR2P1, PIKFYVE, AZIN1, RPL7P34, KNTC1, L3MBTL3, SAMD9, ARB2BP, RFC4, FGF9, STAU2, MLLT11, DHX33, DDX24, ECSIT, ANKZF1, HSPA8P15, TUBA1A, JPT1, AGK, NCBP2, SOX11, CHMP1AP1, CD160, B3GNT4,
NREP, STMN1, MEI1, NFE2L1, CDC42BPB, HDAC2, SUMO2, PAFAH1B3, KIFAP3, BCDIN3D, MINK1, GSTA4, HDLBP, SOX4, SRP14, ZNF738, CXADR, TMSB15A, ZC3H7B, TLN1, KIF1C, ATAT1, PRRC2A, SKI, NUCB1,
TMCC1, TAGLN3, SRP9, GANAB, MPRIP, SERF1B, PLEKHM2, INPPL1, INF2, MGAT4B, UPF1, BLTP2, INTS1, TMSB15B, LAMP1, RNF34, SUPT6H, PAIP2, KLHL7, MYH9, NACC1, PRKCSH, ABL1, BTF3L4, NDST1,
DDX5, FNBP1L, EIF4G1, CD81, UBE2V2, CLUH, EIF1B, ARF3, INA, ZC2HC1A, DVL1, NCOR2, GNB1, TAOK2, CRMP1, CHMP4B, BRD3, DYNLT1, U2AF2, ATXN7L3, ATP6V1G1, IP6K2, HSBP1, RRBP1, OCIAD2,
MTF2, BCL2L2, GCN1, SUMO1, HMGA1P8, PLXNB2, DNM2, SBF1, HSDL1, APP, UBR4, PSMA3, RAD23B, SRRM2, CARM1, ERF, PPP6R1, FAM120A, SKP1, BAG6, BTBD2, ZNF763, SLC4A2, HNRNPL, CIC,
ATN1, HNRNPUL1, BUD31P2, TUBB3, CLSTN1, ATP1A1, INIP, HNRNPUL2-BSCL2, PCNX3, SSBP2, PAFAH1B2, HIKESHI, TBC1D9B, MFN2, TUBB2B, TTC3, TMEM259, BPNT2, H3-3B, RPL17P50, SEC16A, MRPL42, NELFB, NIBAN2, THYN1,
RCN2, LEPROTL1, P4HB, CAPNS1, HIRA, FANCF, FLNA, KDM5C, FLII, ZFAND6, MYO1C, PTPN23, DAB2IP, TRAF7, MRFAP1L1, CENPB, ARFGAP1, YWHAQ, ANKRD52, TRIM36, CRTAP, SCRIB, ACIN1, ITGB5, ZNF254,
SMARCE1, NOP9, CFAP20, NEURL4, MOGS, CNOT12, SNRNP70, OR3A5P, ACTN1, VARS1, AKT1, PIEZO1, SZRD1, ARHGEF11, GATAD2A, ISCA2, SVBP, LRRC59, RPAIN, RRN3P1, DLX5, PPP1R9B, PPP1R12C, EEF2, NOMO2,
PI4KA, DCC, AP3D1, BEX2, GRINA, SMG5, ATP5PO, TSG101, RO60, HNRNPUL2, SND1, AASDHPPT, MRPL44, AP2A1, PTPA, MLEC, ASF1A, CALM3, LAMC1, MTPN, MOB4, MORF4L1, DLX1, SELENON, ACTN4,
TIMP2, DNAJA1, PLCB3, PRPF19, RBM4, H3-3A, ZNF286B, NEDD8, ATP5F1C, MMADHC, TMEM169, NPLOC4, PSMA2, ZNF432, CHPF2, DNAJB2, SCAF1, DGUOK, RPS6KA4, WNK3, DPY30, WSB1, LRP1, GALNT2, PCDHB2,
ADD1, TBP, GNG2, CCDC77, CD151, SYMPK, SORBS3, TPCN1, MAP4, DNAJC18, ZBTB4, MORN4, PPP3R1, LENG8, NDUFS4, TNS3, ELAVL4, FBXL19, TMEM63B, PBX2, DPYSL5, ZNF286A, YWHAG, FKBP10, TAF9,
H2AZ1, LASP1, ST8SIA2, SDF4, ZNF708, PABPC4, EEF1E1, MTSS2, PIP5K1C, DAZAP1, SF1, ZNF598, IKZF3, GNA11, DLST, ZNF195, TRIO, REXO1, YKT6, SNX33, CEP170B, ANAPC13, SH3PXD2A, SEPTIN9, TBC1D24
